Organism: Homo sapiens
Source: ChEA3 tissue library, breast
Content: genes co-expressed with the factor in samples of this tissue

Co-expressed genes (300):
ENPP6, POLR2D, TBPL2, RP11-79P5.10, DHRS4, RP5-935K16.2, ZNF725P, DNAJA1P6, ATP6V1G1P7, RP11-193H5.9, MAS1LP1, NDUFA5P9, AE000659.41, OR9I3P, TRAV15, GAB4, XXBAC-BPG13B8.11, RIPK3, SPIN2A, CSNK1A1P3, AC004854.5, MRPL50P1, RP11-688D15.2, NCR2, PTP4A1P7,
UPRT, OR56A4, CT476828.11, CT476828.22, ZNF847P, SUGT1P3, RP11-673D15.8, AIMP1P1, RP5-961K14.2, FBLN7, IL4, AP000641.1, AKR1B1P8, BOLA2P2, ZNF726, AC079448.1, RPS7P9, FRG2EP, RRAS, REEP1, AL137860.1, RP3-509I19.1, KRT18P33, AC026248.1, RTN3P1,
RP11-193H5.7, AP000936.5, RP11-641C17.2, SYF2P2, SLC25A15P4, AC073135.3, C1QA, RP11-616M22.10, TAS2R43, OR10D4P, KRT18P51, SPIN2B, RP11-170L3.7, SEC11A, ARMS2, CLUHP10, KRT18P6, RP11-429P3.2, HMGN2P11, RNGTTP1, HNRNPA3P12, ESRRAP2, RP11-301G23.1, OR5AP2, AC136352.3,
RP11-270F18.2, KRT18P37, RARRES2P11, RARRES2P10, FRG2C, GAPDHP50, PNLIP, RP11-359H18.2, FRG2B, ST13P15, MAGEB6, KRT18P7, AC078899.3, RNF11P2, CTA-242H14.1, ORC2, AC114812.9, SLC22A20P, AMDHD1, FNBP4, DHRS4L2, MCM10, RP11-57B24.1, RP11-757O6.6, PADI6,
DDC, CTC-539A10.7, CD160, FUNDC2, CLUHP5, NAP1L6P, RPL29P11, DEPDC4, NKAPP1, EFL1P1, CPSF4, FRG2FP, MORN4, TSSC2, RP11-763B22.11, HSCB, RP11-629O4.1, MTCYBP14, HNRNPA3P5, FUT1, RP11-114G11.3, HAMP, VN1R68P, OR2L8, DYTN,
BBS5, PABIR3, CEACAMP9, AC007395.4, ALOX15, RP11-302B13.5, GVINP2, RP11-565P22.6, TAF8, GIMAP1, FNBP1P1, HNMT, TIMM23B, GPR139, LHFPL7, VPS33B, CCDC186, LCA5L, LMNTD1, RP11-629F19.1, RP11-79E3.1, TBC1D24, ECD, DRGX, CLDN18,
KRT18P22, ASB11, CHCHD3P2, RP6-22P16.1, ZNF791, HSPE1P27, FAM178B, RNASEL, RP11-404K5.2, OR9G3P, WHRN, MED15P3, FAM221A, AC005008.3, NRXN3, HTR3D, PRAMEF29P, LELP1, RP11-193H5.8, CTD-2017D15.1, BX682235.1, RP11-46I8.1, XXYAC-YR12DB5.1, IL6RP1, BFSP2,
COL11A2P1, OR5G1P, SERPINA7P1, CTD-2666L21.3, OR10G8, RP11-8L8.1, RP11-451O18.1, CTC-412M14.6, MUPP, MTCO3P46, HMGN2P19, SCN10A, NXF5, IGLV3-31, RPL30P11, RNPS1P1, RNF144A, SPRR1A, RP13-228J13.10, RP11-671E7.1, SLC6A7, RP11-406A20.5, FAM186A, ZNF72BP, AC009060.2,
ALOX12P1, KRT18P35, GTPBP10, RP11-32B5.1, DUTP4, NDUFB4P4, PAXBP1P1, PRPF19P1, TAAR4P, RP11-551L14.4, CH17-164J11.1, CFAP97D1, POLR2KP2, SEC14L2, RP4-701O16.5, RP11-972P1.8, ZNF596, MTND4LP21, ZNF723, PLD6, PRADC1P1, IGLC4, FRMD8P1, RP11-555H23.1, RP11-379P1.4,
OR4F13P, TREML5P, OSTCP2, CTD-2564P9.3, ZNF335, RP11-109E12.4, KB-288A10.19, ELOCP33, TADA2B, TCP11L2, RP11-101B14.1, SLC12A2, IGHV1OR21-1, OR5M1, BCRP9, TULP3P1, ZNF397, RUBCNL, GPR33, RP11-221H10.2, CTD-2568A17.1, GAPDHP31, RP11-1109M24.14, RP11-307A17.2, KRT18P13,
RP11-641A6.5, BPY2, BPY2B, BPY2C, RNASE10, ADGRF5P2, RP11-561B11.1, AC092798.2, CNIH3, RP11-403P17.5, TUNAR, MSANTD1, NDE1P2, CTD-2331H12.8, RP1-229K20.8, MYADML2, C20orf144, IFNA13, TRBV2, ZNF799, RP5-1198O20.5, ATP5PDP4, LRWD1, ZNF253, RP1-229K20.9,
RP11-347H15.2, SF3A3P1, FBXO40, CXCR3, UNC45B, USP17L1, DHRS4L1, COA5, MTAPP1, AC009963.6, TAS2R30, RP11-208P4.1, TMEM196, TANGO2, IQCF6, RNF113A, CYCSP32, MYT1L, TKFC, RP11-805F19.4, POU6F1, TASL, CLEC4C, CBY2, OR4S1

Transcription factor: ARX (aristaless related homeobox)
